# ALYREF (Aly/REF export factor)

Organism: Homo sapiens
Source: ChIP-Atlas target genes
Method: ChIP-seq peaks within 1 kb of the transcription start site, averaged over public experiments; at most 1,000 genes are listed

Genes ranked by mean peak score (5):
- CYP4F11 (cytochrome P450 family 4 subfamily F member 11)
- TEX19 (testis expressed 19)
- GAGE2C (G antigen 2C)
- GAGE2B (G antigen 2B)
- GAGE2A (G antigen 2A)
